# negative regulation of synapse maturation

Organism: Mus musculus
Source: Gene Ontology annotations
Aspect: biological process
Evidence codes: IDA direct assay; IMP mutant phenotype

Any process that stops, prevents or reduces the frequency, rate or extent of synapse maturation.

Genes annotated directly (3):
- Neurod2 (neurogenic differentiation 2): involved in, IDA PMID:19900895
- Nfatc4 (nuclear factor of activated T cells, cytoplasmic, calcineurin dependent 4): acts upstream of or within, IMP (negatively regulates synapse maturation) PMID:23407945
- Arhgef15 (Rho guanine nucleotide exchange factor 15): involved in, IMP PMID:21029865

Identifier: GO:2000297
Synonyms: negative regulation of synaptic maturation
Parent terms: is a negative regulation of developmental process; is a regulation of synapse maturation; is a negative regulation of synapse organization
Regulates: negatively regulates synapse maturation
